nuclear pore nuclear basket
Sus scrofa, Gene Ontology annotations

A filamentous, cage-like assembly on the nuclear face of the nuclear pore complex (NPC). In S. cerevisiae, Mlp1p and Mlp2p are two major components of the NPC nuclear basket. In vertebrates, Tpr is a major component.

Identifier: GO:0044615
Parent terms: is a nuclear protein-containing complex; part of nuclear pore
Aspect: cellular component
Evidence codes: IBA biological aspect of ancestor; IEA electronic annotation

Genes annotated directly (1):
- NUP35 (nucleoporin 35): part of, IBA

Genes annotated directly: part of, IEA (12):
- ENY2 (ENY2 transcription and export complex 2 subunit)
- MCM3AP (minichromosome maintenance complex component 3 associated protein)
- NUP153 (nucleoporin 153)
- PCID2 (PCI domain containing 2)
- RGPD4 (RANBP2 like and GRIP domain containing 4)
- NUP98 (nucleoporin 98 and 96 precursor)
- TPR (translocated promoter region, nuclear basket protein)
- MAD1L1 (mitotic arrest deficient 1 like 1)
- ZC3HC1 (zinc finger C3HC-type containing 1)
- CETN2 (centrin 2)
- MAD2L1 (mitotic arrest deficient 2 like 1)
- CETN3 (centrin 3)
